Organism: Homo sapiens
Source: Enrichr library Rummagene signatures
Set type: gene sets mined from supplementary tables of open-access papers
Resource: https://rummagene.com/

Labelled down (162):
ABTB3, ACOX3, ACTR5, AJUBA, AKAP1, AKAP12, ALDH1B1, AMACR, ANGPTL4, ANKRD50, APPL1, ARHGAP11A, BUD13, CCDC8, CCNA1, CCNE2, CDCA7, CENPC, CIPC, CPT2, CREBZF, CSPP1, CTSC, CYP24A1, DFFB,
DIS3, DNAAF2, DNMT3B, DYRK2, E2F5, EDNRA, EEA1, EEF1E1, EVA1C, EXOSC2, F8A1, F8A2, F8A3, FADD, FANCF, FBXO5, FJX1, FLI1, FLRT3, FRMD4A, FST, FYB1, FZD10, GALNT12, GBP1,
GBP2, GBP3, GCNT1, GEMIN5, GEMIN6, GJB6, GPAM, GPR39, GTSE1, HASPIN, HCFC2, HEATR3, HELLS, HK2, HOXA7, HSD17B1, IL17D, JAG1, JMJD4, KANK1, KCTD1, KCTD14, KIF3A, KRT75, LPAR6,
LRIG3, LYRM2, MAT2A, MCC, MECOM, MLYCD, MTERF3, MTRES1, MTSS1, NAV1, NEK6, NET1, NFYA, NKTR, NPEPL1, NR2F2, NUFIP1, P2RY2, PATZ1, PDLIM4, PEX11B, PHACTR4, PKP1, PLEKHA2, PNMA1,
POLR3B, PPP1R3D, PRICKLE1, PRMT6, PRR5, PSRC1, PTK6, PUS1, RAB40A, RAB40AL, RAB40B, RANBP6, RBM25, RFC3, RHOBTB1, RIOX2, RRS1, RTKN, RUNX2, RWDD3, S1PR5, SCO2, SETBP1, SETD6, SETMAR,
SFRP1, SFXN1, SHROOM2, SLC25A51, SLC25A52, SLC4A11, SMURF2, SOCS2, SOX2, SOX4, SYDE2, TADA2A, TAF1B, TAF5L, TBX1, TECPR2, TMEM131L, TOGARAM1, TRAF5, TRIM13, TRIM32, TRIM59, TSEN2, TTPAL, TUBGCP5,
UMPS, USP31, VCAN, WDR4, ZBTB26, ZBTB47, ZC3HAV1L, ZNF22, ZNF280B, ZNF318, ZNF512B, ZNF839

Set: PMC2527015-1471-2407-8-229-S1.xls-4h down-Gene Symbol
Study: PMC2527015
